translational termination (GO:0006415)
Saccharomyces cerevisiae, YeastEnrichr library GO Biological Process 2018

Set type: genes annotated to a Gene Ontology biological process

Genes (14):
DBP5, ETT1, MRF1, NPL3, PTH4, RLI1, RPL10, SSB1, SSB2, SUP35, SUP45, TIF35, TPA1, YEF3
